Organism: Homo sapiens
Source: Enrichr library GO Biological Process 2026
Set type: genes annotated to a Gene Ontology biological process
Resource: http://www.geneontology.org/

Genes (9):
GNMT, TCF7L2, PDK2, SDHAF3, SELENOS, ZNF692, OGT, DGKQ, FBP1

Gene list: Regulation of Carbohydrate Biosynthetic Process (GO:0043255)
